Organism: Gallus gallus
Source: Gene Ontology annotations
Aspect: molecular function
Evidence codes: IEA electronic annotation

Genes annotated directly (1):
- PTER (phosphotriesterase related): enables, IEA

GO term: N-acetyltaurine hydrolase activity
Catalysis of the reaction: N-acetyltaurine + H2O = acetate + taurine.
Identifier: GO:0141215
Parent terms: is a hydrolase activity, acting on ester bonds
